# positive regulation of interleukin-4 production (GO:0032753)

Organism: Rattus norvegicus
Source: miEAA, GO Annotations indirect mature

microRNAs (1):
rno-miR-542-3p
